negative regulation of cell development
Homo sapiens, miEAA, miRPathDB GO Biological process mature

microRNAs (30):
- hsa-miR-200a-3p
- hsa-miR-145-5p
- hsa-miR-29a-3p
- hsa-miR-451a
- hsa-miR-29c-3p
- hsa-miR-221-3p
- hsa-miR-152-3p
- hsa-miR-452-5p
- hsa-miR-9-5p
- hsa-miR-200c-3p
- hsa-miR-128-2-5p
- hsa-miR-1-3p
- hsa-miR-124-3p
- hsa-miR-196b-5p
- hsa-miR-130a-3p
- hsa-miR-182-5p
- hsa-miR-34a-3p
- hsa-miR-1181
- hsa-miR-744-5p
- hsa-miR-96-5p
- hsa-miR-205-5p
- hsa-miR-126-3p
- hsa-miR-422a
- hsa-miR-101-3p
- hsa-miR-193a-3p
- hsa-miR-128-1-5p
- hsa-miR-21-5p
- hsa-miR-29b-3p
- hsa-miR-125b-1-3p
- hsa-miR-223-3p
